Transcription factor: FOXE3 (forkhead box E3)
Species: Homo sapiens
Database: ChEA3 tissue library, heart
Content: genes co-expressed with the factor in samples of this tissue

Co-expressed genes (300):
RGS21, SAGE1, RPS27P23, GCNT1P4, RP11-29O6.2, DEFB115, PAGE2, CTC-470C15.1, RP11-429P7.1, IGHV3OR16-9, SKA2P1, IGBP1P3, COPS5P1, KB-1562D12.2, MAPK6P2, OR10J3, TAS2R2, RP11-192C21.3, RP13-346H10.2, GRXCR1, PPP6R2P1, RP11-276H19.4, RANP7, RP13-359K18.1, PRAMEF14,
RP11-81A1.3, OR8Q1P, RP11-96J15.1, RP11-372K20.1, TRAV35, RP11-68D16.1, SERPINA2, RP11-813N20.2, PPY, IFNL4P1, CICP11, DUX4L17, RP11-68E19.1, TAAR6, NF1P4, RP11-178C3.7, GLULP3, DDX43P3, RP11-317G22.2, RP11-81M19.1, OR9G4, RP11-325M4.2, DRD5P1, NEFHP1, RP11-21I4.2,
YY1P2, AC013404.1, RP3-399J4.2, SLC25A6P6, AC009517.2, RP11-126F18.2, RP11-316E14.2, PTP4A1P1, PEBP1P1, RP11-11A9.2, SLC9A3P1, MTND6P20, ART2BP, RP11-140I16.2, RP11-451H23.2, RP11-343B22.2, AC005008.3, AC099799.1, SIGLEC20P, WI2-2334D6.1, RP11-3K16.1, KRT18P56, RP4-560B9.4, HMGN1P30, OR11Q1P,
CDRT15P2, RP11-373N24.2, RP5-831C21.1, RPL30P5, KNOP1P5, TRAV23DV6, RP11-820I16.2, RP4-730D4.1, RP11-206P5.2, GARIN3, TRAV16, GS1-594A7.5, AC006335.2, OR2L2, SPANXN1, CH17-13I23.2, MAGEB1, AC023274.6, RP11-953B20.2, AKR1B1P8, OR52A4P, RP11-478B9.3, RP1-276J11.2, CBX3P6, RP5-925F19.1,
TRAJ28, KRT8P2, OR6C5P, RP11-564C4.4, RP5-998G20.1, XXBAC-BPG34I8.3, UBE2CP4, SNX19P1, HMGB3P8, IPMKP1, BDH2P1, RP11-510I6.3, RBMXP1, DYTN, RP11-378I6.2, RP11-302F12.2, SPATA31B1P, AC007562.1, TSPY8, LL0XNC01-16G2.1, THEMIS3P, RP11-533F5.2, RP11-790I12.6, RP11-386M24.5, RP11-167P23.2,
ANP32CP, HSPD1P3, RP11-505O17.1, RP11-278I4.1, COX6A1P3, TUBB8P5, AC098817.5, BCRP9, RP11-56P9.5, TMEM161BP1, MTCYBP31, RFPL4AP1, RP11-12D5.3, RP11-385N17.3, PRELID3BP11, CTB-88F18.4, KRT8P6, CTC-457E21.5, AC007383.6, BLOC1S2P1, GEMIN2P2, MED28P5, HM190170.1, COX6CP11, RP11-288G3.4,
AHCYP3, U82695.5, OR2AF1P, FAM231B, TSPY2, MPPE1P1, RP11-459A10.1, AC011513.3, EVPLL, TBC1D3P1, RP11-326L9.2, ASIC5, HSPE1P5, RP11-468N14.6, RPL21P38, AC074121.4, AC079809.2, RPL19P13, OR7A10, AF013593.1, MPC1L, RP11-344L21.1, LL22NC03-22A12.9, NEU2, OR7E62P,
HSBP1P2, AC013429.4, RP11-350E12.4, RP1-258N20.3, OR51A8P, SUMO2P20, FAM47C, CTA-714B7.4, DNM1P24, RFPL4AP6, OR8D2, RPL32P28, RP11-323I14__A.1, SLC6A18, RP11-578F21.2, ICE2P1, NDUFA5P5, OR7E5P, DYNLT3P1, HMGN1P26, RP13-150K15.1, RPS24P1, TAAR5, IL17A, RP11-300I6.5,
RP11-598O8.1, CCT6P2, RP11-49P4.7, RP11-701B6.1, RP11-366M4.17, RP11-158L12.2, GNPATP, TNPO1P2, TEX47, RP1-288M22.1, PNPT1P2, RP1-96H9.5, OR4F7P, RPS24P7, CTC-429C10.7, SAPCD2P1, PCNAP4, RP11-278L15.7, RP11-521D12.4, SPANXN4, OR7E161P, RP11-98L5.4, FAM32BP, RSL24D1P1, RP11-93K22.1,
RP11-486O13.3, CTD-2336H13.1, FAM149B1P1, PRELID3BP1, IQCB2P, RP1-172N19.4, PRKACG, SNRPEP3, SLX9P3, RP11-339F13.2, RP11-573G6.2, RP11-124G5.2, GUCA2B, RP11-618I10.1, MTND4P4, RP11-337C18.4, IGHV3OR16-16, HMGB3P6, CTAGE16P, RP11-219I21.1, GAGE2E, PHB1P11, RP11-72I8.2, RPS12P24, RP11-399D15.1,
HSPD1P14, BNIP3P23, ADH5P2, RP11-402P6.3, RP11-402P6.4, RPS3AP9, RPL26P34, PPP1R14BP2, NCR2, IFNL3, ZNF705CP, RPL26P3, ZFRP1, RP11-215A19.2, RPS27P20, RP1-144F13.4, RP11-91K8.4, RPL7AP25, AC002075.3, BTF3L4P3, RP11-297B17.2, RP4-640E24.1, OSBPL9P3, SNX18P24, IGKV2OR22-4,
OR14L1, CARTPT, RP11-241I20.1, HMGB3P31, RP11-626A5.2, KIR2DL5B, CALM1P2, RP11-358N4.3, TRAV34, RPSAP7, FABP5P12, CYP4F23P, RP11-707M1.7, XXBAC-B476C20.10, CYP4F10P, RP11-641A6.8, RP11-529P9.1, OR10Q2P, OR5D3, RPL7P29, RP1-172N19.3, RP5-849L7.1, CTD-2139B15.1, RP11-157B13.13, RP11-157B13.3
